Pulmonary Embolism
Homo sapiens, DisGeNET, curated associations

UMLS: C0034065
Class: Pathologic Function

Associated genes (12):
- FGA (fibrinogen alpha chain): score 0.50; CTD; 1 papers
- MTHFR (methylenetetrahydrofolate reductase): score 0.40; CTD; 1 papers
- CAT (catalase): score 0.30; CTD; 1 papers
- EPO (erythropoietin): score 0.30; CTD; 1 papers
- KLKB1 (kallikrein B1): score 0.30; CTD; 1 papers
- PLAT (plasminogen activator, tissue type): score 0.30; CTD; 9 papers
- PLAU (plasminogen activator, urokinase): score 0.30; CTD; 6 papers
- TBXA2R (thromboxane A2 receptor): score 0.30; CTD; 1 papers
- THBD (thrombomodulin): score 0.30; CTD; 1 papers
- XDH (xanthine dehydrogenase): score 0.30; CTD; 1 papers
- MERTK (MER proto-oncogene, tyrosine kinase): score 0.30; CTD; 1 papers
- DAB2IP (DAB2 interacting protein): score 0.30; CTD; 1 papers
